synaptic transmission, glutamatergic
Danio rerio, Gene Ontology annotations

The vesicular release of glutamate from a presynapse, across a chemical synapse, the subsequent activation of glutamate receptors at the postsynapse of a target cell (neuron, muscle, or secretory cell) and the effects of this activation on the postsynaptic membrane potential and ionic composition of the postsynaptic cytosol. This process encompasses both spontaneous and evoked release of neurotransmitter and all parts of synaptic vesicle exocytosis. Evoked transmission starts with the arrival of an action potential at the presynapse.

Identifier: GO:0035249
Synonyms: glutamatergic synaptic transmission
Parent terms: is a chemical synaptic transmission
Aspect: biological process
Evidence codes: IBA biological aspect of ancestor; IMP mutant phenotype; ISS sequence or structural similarity

Genes annotated directly (2):
- als2a (alsin Rho guanine nucleotide exchange factor ALS2 a): acts upstream of or within, ISS
- necab2 (N-terminal EF-hand calcium binding protein 2): acts upstream of or within, IMP PMID:35909444

Genes annotated directly: involved in, IBA (25):
cnih2, gria2a, gria3b, grid1a, grid1b, grid2, grik1a, grik1b, grik2, grik3, grik4, grik5, grik6, grin2aa, grin2bb, grin2ca, grin3ba, grin3bb, napbb, si:ch211-251b21.1, si:ch211-264f5.8, slc17a6a, slc17a6b, slc17a7b, slc17a8
